Organism: Homo sapiens
Source: Enrichr library Virus-Host PPI P-HIPSTer 2020
Set type: human proteins that interact, or are predicted to interact, with a virus or viral protein
Resource: http://phipster.org/

Genes (26):
SRC, YWHAQ, FN1, PFAS, VARS1, YWHAH, BAG3, STAT3, YWHAB, CSNK2A1, LILRB1, EZR, YWHAZ, CD55, VCAM1, NPM1, STAT1, SUMO2, ICAM1, BRCA1, SFN, SRPK2, YWHAE, EP300, GRB2,
YWHAG

Gene list: Human rhinovirus A47 1D
